Organism: Drosophila melanogaster
Source: FlyBase gene groups

Members (1):
- CG42542 (uncharacterized protein)

Gene group: Slc64 family of golgi ca2+/h+ exchangers (SLC64)
Identifier: FBgg0001668
Parent terms: subgroup of Transmembrane carrier proteins (SLC)
